# ZNF681 (zinc finger protein 681)

Organism: Homo sapiens
Source: ChEA3 tissue library, endocrine glands
Content: genes co-expressed with the factor in samples of this tissue

Co-expressed genes (300):
PPP5D1P, CH17-60O17.11, IGHVII-44-2D, SLC12A3, RP11-313J2.1, MYL10, BNIP3P37, APOBEC3A, ANKRD45, RAB3A, FRG2C, CYP2B7P, PLA2G2C, FAM9B, AKR7L, SLC52A1, C2CD2L, CCS, MTCO3P13, HDDC3, PCYT1B, ZSCAN10, ADGRD2, MPV17L2, MKRN3,
AL356289.1, ZNF257, BNIP3P28, SH2D6, RPL23AP43, FAM74A4, PIWIL3, CTD-3105H18.18, FSD1, TRPV3, CFL1P2, GALNT13, XTBD1, VENTXP4, COPS4, PDRG1, RPL8P2, CAPN13, ZDHHC8BP, MOCS3, DCX, SYN3, KRABD4, SERPINI2, BMP3,
FAM180B, AC004980.9, ACTG1P11, ACTG1P2, RP11-23J18.1, CATSPER2, TMEM185A, PSMD10, ZIK1P1, CCT6P2, NELL1, CTD-2086L14.1, TDRD1, RBP5, AC010468.1, AC005019.2, RP11-307A17.2, GXYLT1P2, RP11-815J4.5, RP11-232D9.2, XTBD1P1, EEF1GP8, AC073464.4, ENTR1P2, CLEC18A,
CLXN, NUGGC, ORM2, RP4-635E18.9, CCL23, CSNK1A1L, UGT3A1, GSTA9P, HOXB8, HIGD1AP1, PSPN, XKR5, FBXW4P1, ZCCHC17, ENKUR, MAPDA, KIF6, HNRNPA1P17, RASSF1, ANKS4B, EXOC3L2, MRPS18C, CNOT7P1, CXXC4, RP11-96L14.7,
GRK7, PCCB, MCTS1, RP5-859M6.1, EFCAB11, TTPA, ACVR2A, TLCD4-RWDD3, DYDC1, NOSIP, GTF2IP11, CRIPTO3, ASPA, UBE2L5, RP11-215A21.2, ANPEP, AP002381.2, ITIH1, RP11-705C15.2, FGF22, ZFP42, NPHP1, PNPLA3, RNF223, RWDD3,
SLC25A38, RPL35P5, STX18, HSP90AB7P, GRAMD4P3, HDIP1, TRPM3, SERTAD3, TMEM88, DEPDC4, ZNF710, LAX1, FKRP, ODCP, GSTA2, BRD7P2, SKIDA1, EEF1A1P4, RP11-1012A1.4, MANSC1, LDHC, SERF1A, CCDC62, MAP1LC3B2, KCNK10,
AC013474.4, RASSF6, LIAS, DCAF4L1, ZNF563, CDK2AP2, AL353662.1, TPH1, LMX1B, CCDC24, RP11-551L14.4, ARL2, KNG1, SSTR2, ZNF799, AC009245.3, MRPL49, TMEM169, SF3B5, CNOT7, SDHD, CNOT9, RNF181, CFHR1, TOX3,
COX6B2, ZNF662, VAMP5, ERAL1, NCR1, HP, PRMT2IP, TCP11L1, TUBG2, ENTR1, GAPDHP71, GSTCD, GYG2P1, ZNF599, ZNF713, MSH5, C4orf33, HMGB1P5, BLOC1S1, LIN28A, GRM7, RP11-339A7.1, RPL12P4, ANXA13, SLC25A5P1,
KBTBD3, RBM22P2, AKAP5, C8orf44, RP11-64K7.1, PBLD, CDC20B, AC005281.1, RP11-1016B18.1, ZBTB8A, RP11-80H18.3, TERF2, AGBL2, RP11-314N13.10, TMEM223, ATOX1, UIMC1, ARRDC1, OLA1P2, SPOP, MCUB, FFAR1, ZNHIT3, CEP19, LYSMD1,
FNBP1P1, CDKL3, FCRL2, ZSWIM7, METTL26, USP4, FAAP24, ZNF587B, TNFRSF13C, MAP4K2, RHD, FFAR4, SMIM8, GSTA3, KLK2, SLC19A3, RP11-244E17.1, ODAD1, ISG15, CTB-63M22.1, GDPGP1, TSEN54, PDIA5, UXT, BCL2L15,
XRCC1, TDRD12, UBXN2A, RP11-229P13.2, DZIP1, C5, FAM13C, AC019050.1, CCM2, INSL6, ZCCHC4, BUB3P1, ERN2, ETV2, RPL23AP15, IDH3G, CUL1, RP11-270M14.1, MRPL19, UBE2L6, ZNF552, MMS22L, DNAJC19, TMEM145, METTL23,
AUNIP, ESR2, SLC29A4, SUCLA2, IFT43, RARS2, DNAAF1, RPS2P45, ZNF391, RP11-566K19.12, KATNBL1, CHST6, ZNF593, RPL21P122, ZNG1E, GALR1, DNAH2, RP11-350G24.2, HNRNPA1P6, DNAJB5P1, PLRG1, CALN1, NSRP1, METTL6, POLR2I
